Squamous cell carcinoma of the vulva
Homo sapiens, Human Phenotype Ontology gene annotations

A cancer that originates in the squamous cells that line the surface of the vulva.

Identifier: HP:0030417
Synonyms: Vulval squamous cell carcinoma
Parent terms: is a Vulvar neoplasm

Genes with this phenotype in their diseases (1):
- DOCK8 (dedicator of cytokinesis 8): Combined immunodeficiency due to DOCK8 deficiency (ORPHA:217390, occasional)
